Organism: Homo sapiens
Source: ChEA3 tissue library, all tissues
Content: genes co-expressed with the factor in samples of this tissue

Co-expressed genes (300):
VRTN SEPHS1 ZSCAN10 CYP2S1 USP44 PHC1 SLC7A3 TERF1 L1TD1 ZFP42 POLR3G TRIM71 DNMT3B LIN28A CNMD C13orf42 POU5F1 CLDN6 ABHD12B AE000660.4 FZD7 RBPMS2 RCC2 PRDM14 SLC16A1
HHLA1 RPL39L TCF7L1 APELA JARID2 EPHA1 LARP7 UGP2 LRRN1 CRIPTO PODXL RP11-486M3.3 SALL2 PARP1 LRRK1 CDC25A RCOR2 ARID3B JADE1 SEMA6A TENT5B CTD-3030D20.1 GPC4 LARGE2 POU5F1B
LOC102724560 DPPA4 RP11-240B13.2 ANKRD18CP CECR2 CD24 GPR176 NLGN4X IGF2BP1 NASP NANOG ZIC5 HMGB3 TCOF1 PHC1P1 VASH2 MSH2 KNOP1 NPM1 PIMREG SLIRP MAD2L2 ERVMER34-1 HES3 KLHDC7A
PSAT1 CBS ZNF281 FGFR1 CBX2 TEAD2 OR8G3 RASL11B SNRPN PAICS SNRPF AKIRIN1 GLI2 AASS FOXH1 SINHCAF NANOGP8 PSIP1 XRCC5 SMARCC1 IGF2BP3 LIN28B PHGDH RAC3 HNRNPD
LDHB SFRP1 RP11-640N20.6 AURKB HNRNPAB SMPDL3B FBXL19 NR6A1 SPINDOC HNRNPA1 MIS18A RAN CKS1B RRAS2 SERBP1 SPRY4 TRIML2 GPATCH4 EPHX3 G3BP1 HSPE1 GLB1L3 CHAF1A C1orf226 TRBV7-6
LRAT TRIM28 GULP1 PELP1 NLN ADM5 CT45A8 CT45A9 MFGE8 PRDX1 CKS2 HSPD1 TGIF1 PRICKLE1 ADAMTS19 MCM3 CTBP2 PFAS NT5DC2 CDC6 ANOS1 MRPL11 AHCY RCC1 FRAS1
PMAIP1 MTA3 TBC1D16 UBE2S CLN8 LRRC77P NKX1-2 SLC25A13 CHRND SOX10 PRMT1 HLA-DPB2 KCNK5 KIF26A AIF1L SSB PCDH1 HTR7 HMGA1 ZIC2 KHDRBS1 WWC2 PLA2G3 SALL4 GFPT2
CRIPTO3 HELLS ORC1 MDN1 MT-CO2 ZNF423 SKA3 CRYGEP ILF3 GINS1 KHSRP PTBP1 RAD54L ANKS6 SSRP1 ABCF1 ARHGEF19 UNG TMEM258 PRPS1 PA2G4 MCM5 PIF1 SNRPG UQCRH
ZNF48 NME2 CCNB1 BUB1B TARS1 DSCC1 TIMCC RBPMS SNRPD3 MCM4 TEAD4 HNRNPA2B1 BEND3 TSR1 PSMA2P2 RPS2P5 BEND4 PAWR LSM3 AC017079.3 H2AX TRAF4 UCMA SRRM3 TEDC2
CDC123 EIF2S2 HSP90AB1 NHP2 BUB1 HNRNPM AK4 HASPIN SSBP1 AP1M2 GGCT RRP1B MGST1 EIF2AK4 TIMM13 OTOR SNRPA1 DNAJC11 SNRPA FBL SMO GLDC ZNF589 EIF1P5 PTMA
HNRNPA3P6 CENPW ATIC CDC20 SCGB3A2 SNRPD1 H2AZ1 CARM1 QPRT RFC3 ADSL PGAP2 HNRNPF ABRACL PHB1 FIRRM TICRR TTLL12 FIGNL2 ZNF787 LAPTM4B MPZ TMA7 ZNF398 MRPL20
SOX13 CPZ CTB-50L17.10 PGAM1 ZNF503 CARHSP1 PPAT ZBTB12 RP11-520B13.8 ZNF488 GABRB3 MMP17 CBX1 UBE2C DAZAP1 USO1 NOP10 TMEM97 MYH10 TDRP PHF5A HCFC1 MAD2L1 KPNB1 NDUFS5

Transcription factor: FOXD3 (forkhead box D3)
